Factor: CREB1 (cAMP responsive element binding protein 1) (part 1 of 10)
Species: Homo sapiens
Database: GTRD 20.06
Method: at least one ChIP-seq meta-cluster of the factor in the promoter, -1000 to +100 bp from the transcription start site

Bound genes (25726):
5S_rRNA, A1BG, A1BG-AS1, A1CF, A2M, A2M-AS1, A2MP1, A3GALT2, A4GALT, AAAS, AACS, AACSP1, AADAC, AADACP1, AADAT, AAGAB, AAK1, AAMDC, AAMP, AANAT, AAR2, AARD, AARS1, AARS2, AARSD1,
AASDH, AASDHPPT, AASS, AATBC, AATF, ABALON, ABAT, ABCA1, ABCA10, ABCA11P, ABCA12, ABCA15P, ABCA17P, ABCA2, ABCA3, ABCA4, ABCA5, ABCA6, ABCA7, ABCA8, ABCB1, ABCB10, ABCB4, ABCB6, ABCB7,
ABCB8, ABCB9, ABCC1, ABCC10, ABCC11, ABCC12, ABCC13, ABCC2, ABCC3, ABCC4, ABCC5, ABCC5-AS1, ABCC6, ABCC6P1, ABCC6P2, ABCC8, ABCD1, ABCD2, ABCD3, ABCD4, ABCE1, ABCE1P1, ABCF1, ABCF2, ABCF3,
ABCG1, ABCG2, ABCG4, ABCG5, ABCG8, ABHD1, ABHD10, ABHD11, ABHD12, ABHD12B, ABHD13, ABHD14A, ABHD14A-ACY1, ABHD14B, ABHD15, ABHD16A, ABHD16B, ABHD17A, ABHD17B, ABHD17C, ABHD18, ABHD2, ABHD3, ABHD4, ABHD5,
ABHD6, ABHD8, ABI1, ABI2, ABI3, ABI3BP, ABITRAM, ABL1, ABL2, ABLIM1, ABLIM2, ABLIM3, ABR, ABRACL, ABRAXAS1, ABRAXAS2, ABT1, ABTB1, ABTB2, ABTB3, AC000035.1, AC000041.2, AC000068.3, AC000123.1, AC000403.1,
AC001226.1, AC002091.1, AC002128.1, AC002128.2, AC002310.2, AC002310.4, AC002368.1, AC002375.1, AC002456.1, AC002470.1, AC002472.1, AC002480.1, AC002558.2, AC003043.1, AC003087.1, AC003092.1, AC003101.2, AC003102.1, AC003685.1, AC003965.2, AC003991.1, AC004052.1, AC004053.1, AC004054.1, AC004069.1,
AC004080.1, AC004080.4, AC004156.1, AC004160.1, AC004231.3, AC004233.1, AC004233.2, AC004233.3, AC004263.1, AC004461.2, AC004466.2, AC004477.3, AC004492.1, AC004522.3, AC004528.2, AC004597.1, AC004702.1, AC004706.1, AC004771.3, AC004771.4, AC004801.5, AC004803.1, AC004817.3, AC004825.2, AC004830.2,
AC004832.4, AC004837.2, AC004839.2, AC004854.2, AC004869.2, AC004870.4, AC004882.2, AC004895.1, AC004908.2, AC004917.1, AC004946.1, AC005008.2, AC005013.1, AC005046.1, AC005082.1, AC005096.1, AC005144.1, AC005154.4, AC005162.2, AC005224.1, AC005225.2, AC005225.3, AC005229.4, AC005253.1, AC005256.1,
AC005280.1, AC005288.1, AC005323.2, AC005324.5, AC005332.1, AC005332.4, AC005342.1, AC005355.1, AC005379.1, AC005381.1, AC005480.1, AC005486.1, AC005519.1, AC005523.1, AC005537.1, AC005540.1, AC005549.1, AC005586.2, AC005606.1, AC005606.2, AC005609.4, AC005609.5, AC005614.1, AC005618.1, AC005625.1,
AC005632.3, AC005696.1, AC005703.1, AC005722.4, AC005726.2, AC005736.2, AC005740.4, AC005746.1, AC005746.2, AC005759.1, AC005779.2, AC005785.1, AC005786.2, AC005828.4, AC005832.1, AC005837.4, AC005845.1, AC005901.1, AC005920.1, AC005920.3, AC005920.4, AC005921.2, AC005972.1, AC005972.3, AC006003.1,
AC006017.1, AC006026.3, AC006058.3, AC006063.1, AC006064.1, AC006065.3, AC006065.4, AC006076.1, AC006116.6, AC006116.9, AC006157.1, AC006206.1, AC006213.2, AC006238.1, AC006299.1, AC006305.2, AC006357.1, AC006369.2, AC006372.2, AC006435.1, AC006435.3, AC006449.1, AC006449.2, AC006449.6, AC006450.1,
AC006450.2, AC006460.1, AC006483.2, AC006504.7, AC006547.2, AC006547.3, AC006947.1, AC006960.3, AC006967.3, AC006974.1, AC007029.1, AC007036.1, AC007114.2, AC007223.1, AC007250.1, AC007283.1, AC007285.2, AC007333.2, AC007375.3, AC007405.2, AC007405.3, AC007448.3, AC007491.1, AC007495.1, AC007496.1,
AC007496.2, AC007563.2, AC007601.2, AC007610.2, AC007638.1, AC007655.1, AC007656.2, AC007663.3, AC007663.4, AC007686.2, AC007686.3, AC007731.3, AC007780.1, AC007786.2, AC007834.1, AC007849.1, AC007878.1, AC007879.1, AC007881.3, AC007922.1, AC007923.4, AC007950.1, AC007950.2, AC007952.6, AC007991.3,
AC007993.2, AC008026.3, AC008035.1, AC008060.2, AC008060.4, AC008067.1, AC008080.3, AC008083.3, AC008115.1, AC008115.2, AC008147.1, AC008164.1, AC008250.2, AC008268.1, AC008280.3, AC008395.1, AC008403.3, AC008406.1, AC008406.3, AC008434.1, AC008438.2, AC008440.3, AC008443.3, AC008443.4, AC008456.1,
AC008494.3, AC008507.2, AC008522.1, AC008537.4, AC008543.5, AC008555.3, AC008567.2, AC008569.1, AC008572.1, AC008592.2, AC008601.1, AC008608.2, AC008622.2, AC008641.1, AC008652.1, AC008655.2, AC008667.3, AC008667.4, AC008676.1, AC008686.1, AC008703.1, AC008734.2, AC008735.1, AC008735.2, AC008735.4,
AC008736.2, AC008737.3, AC008738.1, AC008738.2, AC008738.3, AC008738.5, AC008750.5, AC008753.2, AC008760.2, AC008763.1, AC008764.5, AC008764.6, AC008764.7, AC008781.3, AC008805.2, AC008840.1, AC008870.2, AC008875.1, AC008897.2, AC008937.1, AC008940.1, AC008966.2, AC008982.2, AC009032.1, AC009061.1,
AC009065.6, AC009065.7, AC009087.1, AC009088.3, AC009093.2, AC009093.4, AC009093.6, AC009097.2, AC009097.4, AC009107.1, AC009117.2, AC009118.1, AC009118.2, AC009126.1, AC009127.1, AC009133.2, AC009133.4, AC009148.1, AC009152.1, AC009163.7, AC009229.2, AC009269.5, AC009271.1, AC009309.1, AC009318.2,
AC009403.2, AC009407.1, AC009478.1, AC009495.3, AC009509.2, AC009511.2, AC009522.1, AC009560.1, AC009570.1, AC009630.2, AC009686.1, AC009720.1, AC009779.5, AC009803.2, AC009812.1, AC009902.3, AC009961.1, AC009970.1, AC009975.2, AC010198.1, AC010205.1, AC010223.1, AC010271.2, AC010273.2, AC010280.1,
AC010307.3, AC010319.3, AC010319.5, AC010320.3, AC010320.4, AC010325.2, AC010327.5, AC010328.1, AC010333.1, AC010333.3, AC010335.1, AC010336.1, AC010336.2, AC010336.3, AC010395.1, AC010401.1, AC010451.1, AC010451.2, AC010487.3, AC010504.1, AC010525.1, AC010536.3, AC010542.2, AC010542.4, AC010542.5,
AC010547.2, AC010551.1, AC010605.1, AC010618.2, AC010632.1, AC010634.1, AC010654.1, AC010719.1, AC010722.1, AC010735.2, AC010761.2, AC010761.5, AC010761.6, AC010768.2, AC010834.3, AC010883.1, AC010894.3, AC010907.2, AC010913.1, AC010969.1, AC010973.2, AC010976.1, AC010980.1, AC010997.2, AC010997.3,
AC010997.5, AC011005.4, AC011330.2, AC011363.1, AC011374.1, AC011445.1, AC011445.2, AC011450.1, AC011455.1, AC011461.1, AC011462.2, AC011462.4, AC011466.1, AC011466.3, AC011468.5, AC011472.4, AC011481.1, AC011495.3, AC011498.1, AC011498.3, AC011511.3, AC011516.1, AC011524.2, AC011601.1, AC011731.1,
AC011773.1, AC011815.1, AC011815.2, AC011840.3, AC011840.4, AC012065.1, AC012103.1, AC012150.1, AC012306.2, AC012307.1, AC012313.7, AC012313.9, AC012321.1, AC012358.3, AC012366.1, AC012368.1, AC012370.1, AC012409.1, AC012409.4, AC012442.2, AC012456.1, AC012456.2, AC012485.1, AC012485.2, AC012506.2,
AC012508.1, AC012508.2, AC012511.1, AC012557.1, AC012574.1, AC012615.1, AC012615.4, AC012615.5, AC012676.1, AC012676.3, AC013394.1, AC013403.2, AC013436.1, AC013451.2, AC013546.1, AC013564.1, AC013565.3, AC013724.1, AC013726.1, AC013731.1, AC013762.1, AC015468.3, AC015631.1, AC015712.1, AC015712.7,
AC015726.1, AC015726.2, AC015795.1, AC015802.1, AC015802.4, AC015802.5, AC015813.1, AC015813.4, AC015845.2, AC015849.2, AC015849.4, AC015853.2, AC015871.4, AC015878.2, AC015908.4, AC015909.4, AC015911.2, AC015912.1, AC015912.3, AC015917.2, AC015922.2, AC015922.3, AC015923.1, AC015936.2, AC015967.1,
AC015987.1, AC016027.1, AC016168.1, AC016257.1, AC016383.1, AC016396.2, AC016405.2, AC016526.4, AC016586.1, AC016700.3, AC016722.3, AC016738.1, AC016773.1, AC016822.1, AC016831.1, AC016876.3, AC017002.1, AC017083.1, AC017100.1, AC017104.1, AC017104.3, AC017116.1, AC018358.1, AC018445.1, AC018521.2,
AC018521.3, AC018521.6, AC018521.7, AC018529.1, AC018541.1, AC018553.2, AC018558.1, AC018558.2, AC018638.7, AC018653.1, AC018653.3, AC018680.1, AC018690.1, AC018692.1, AC018695.2, AC018730.1, AC018755.1, AC018761.2, AC018761.4, AC018767.2, AC018814.1, AC018926.2, AC019103.1, AC019130.1, AC019131.1,
AC019193.2, AC019197.1, AC019209.3, AC019211.1, AC019254.1, AC020558.1, AC020558.2, AC020656.1, AC020656.2, AC020659.2, AC020661.2, AC020765.2, AC020891.1, AC020891.2, AC020897.1, AC020900.1, AC020907.4, AC020908.3, AC020910.2, AC020910.5, AC020911.1, AC020922.4, AC020931.1, AC020978.4, AC020978.5,
AC021016.3, AC021087.4, AC021188.1, AC021242.3, AC021491.1, AC021549.1, AC021594.2, AC021678.2, AC021979.1, AC022007.1, AC022098.2, AC022098.4, AC022113.1, AC022144.1, AC022146.2, AC022154.1, AC022167.2, AC022182.1, AC022201.2, AC022336.2, AC022364.1, AC022395.1, AC022400.4, AC022447.2, AC022509.3,
AC022509.4, AC022511.1, AC022613.2, AC022634.2, AC022695.3, AC022706.1, AC022726.1, AC022784.3, AC022784.6, AC022915.3, AC022916.1, AC022929.2, AC023137.1, AC023300.1, AC023310.4, AC023347.1, AC023389.1, AC023509.3, AC023790.2, AC023906.3, AC024075.3, AC024267.6, AC024337.2, AC024361.3, AC024451.4,
AC024575.1, AC024619.1, AC024651.2, AC025031.4, AC025048.1, AC025162.2, AC025165.4, AC025165.5, AC025187.1, AC025259.1, AC025262.1, AC025271.3, AC025280.1, AC025283.2, AC025287.2, AC025437.4, AC025442.1, AC025465.1, AC025521.1, AC025539.1, AC025566.1, AC025580.3, AC025752.1, AC025754.1, AC025766.1,
AC025810.1, AC025822.2, AC025887.1, AC026124.2, AC026191.1, AC026202.2, AC026202.3, AC026316.2, AC026333.3, AC026341.1, AC026353.1, AC026401.1, AC026401.2, AC026458.2, AC026461.3, AC026470.3, AC026471.1, AC026471.3, AC026471.4, AC026495.1, AC026583.1, AC026691.1, AC026719.2, AC026726.1, AC026740.1,
AC026765.2, AC026770.1, AC026780.2, AC026785.3, AC026803.2, AC026950.2, AC026954.3, AC026992.1, AC027018.1, AC027031.2, AC027088.1, AC027237.4, AC027277.2, AC027279.2, AC027281.1, AC027288.1, AC027307.1, AC027307.3, AC027335.1, AC027449.1, AC027451.1, AC027575.2, AC027601.3, AC027644.3, AC027682.4,
AC027682.6, AC027688.2, AC027698.1, AC027763.2, AC027796.1, AC027801.1, AC032011.1, AC032019.1, AC034102.3, AC034102.6, AC034213.1, AC034223.1, AC034234.1, AC037459.3, AC037487.1, AC039056.1, AC040904.1, AC040914.1, AC040934.1, AC044839.2, AC044849.1, AC044873.1, AC046195.2, AC048341.2, AC048344.4,
AC048382.1, AC048382.6, AC048383.1, AC051619.6, AC051619.7, AC051619.8, AC051649.1, AC053503.5, AC055716.3, AC055717.2, AC055811.3, AC055822.1, AC060234.3, AC060809.1, AC061961.1, AC061975.1, AC062015.1, AC062039.1, AC063948.1, AC063976.1, AC063977.6, AC064801.1, AC064807.3, AC064836.3, AC066613.1,
AC067747.1, AC067750.1, AC067751.1, AC067817.2, AC067930.1, AC067930.3, AC067969.2, AC068025.1, AC068057.1, AC068189.1, AC068205.1, AC068205.2, AC068295.1, AC068385.1, AC068389.2, AC068418.1, AC068418.2, AC068446.2, AC068473.5, AC068580.1, AC068672.1, AC068675.1, AC068724.1, AC068790.6, AC068792.1,
AC068831.6, AC068880.3, AC068888.2, AC068898.1, AC068898.2, AC068987.1, AC068987.2, AC069120.1, AC069148.1, AC069185.1, AC069209.1, AC069213.1, AC072062.1, AC073046.1, AC073050.1, AC073115.1, AC073218.1, AC073263.1, AC073263.2, AC073283.2, AC073288.1, AC073314.1, AC073333.1, AC073389.1, AC073508.3,
AC073575.1, AC073655.1, AC073657.1, AC073842.1, AC073842.2, AC073864.1, AC073869.5, AC073896.4, AC073957.1, AC073957.2, AC074011.1, AC074029.3, AC074032.1, AC074044.1, AC074050.2, AC074050.3, AC074099.1, AC074135.1, AC074194.1, AC074212.1, AC074237.1, AC074254.1, AC074286.1, AC074327.1, AC074344.2,
AC074389.3, AC078795.3, AC078802.1, AC078828.1, AC078846.1, AC078850.2, AC078851.1, AC078852.1, AC078852.2, AC078880.1, AC078883.2, AC078906.1, AC078909.1, AC078929.1, AC078962.2, AC078962.3, AC079171.1, AC079174.1, AC079193.2, AC079305.1, AC079305.3, AC079313.2, AC079336.1, AC079354.2, AC079384.1,
AC079385.2, AC079414.3, AC079447.1, AC079598.1, AC079610.1, AC079834.2, AC079915.1, AC079949.1, AC079949.2, AC080013.5, AC080038.2, AC080188.1, AC083801.2, AC083806.3, AC083843.2, AC083862.2, AC083880.1, AC083900.1, AC084018.1, AC084018.2, AC084030.1, AC084082.1, AC084125.1, AC084211.1, AC084357.2,
AC084398.2, AC084809.1, AC084824.5, AC084855.1, AC084864.1, AC084871.1, AC087164.1, AC087239.1, AC087276.2, AC087280.2, AC087284.1, AC087289.1, AC087289.2, AC087289.5, AC087388.1, AC087392.5, AC087393.2, AC087477.5, AC087501.3, AC087521.3, AC087612.1, AC087620.1, AC087623.2, AC087672.1, AC087749.2,
AC087752.3, AC087885.1, AC090044.1, AC090115.1, AC090150.2, AC090164.2, AC090164.3, AC090181.2, AC090193.1, AC090206.1, AC090220.1, AC090229.1, AC090236.2, AC090360.1, AC090409.1, AC090527.3, AC090589.2, AC090607.5, AC090617.1, AC090617.2, AC090617.3, AC090630.1, AC090753.1, AC090791.1, AC090802.1,
AC090826.2, AC090844.2, AC090912.1, AC090970.2, AC090971.1, AC090983.1, AC091027.1, AC091045.1, AC091053.2, AC091062.1, AC091096.1, AC091133.1, AC091133.3, AC091151.1, AC091153.2, AC091179.1, AC091212.1, AC091271.1, AC091489.1, AC091564.2, AC091564.5, AC091588.2, AC091820.2, AC091860.2, AC091965.1,
AC091965.4, AC091979.2, AC092067.1, AC092068.3, AC092069.1, AC092117.1, AC092119.2, AC092119.3, AC092120.1, AC092125.1, AC092140.1, AC092142.2, AC092143.2, AC092155.1, AC092159.3, AC092162.2, AC092171.4, AC092279.1, AC092295.1, AC092336.1, AC092376.1, AC092431.1, AC092468.1, AC092567.1, AC092611.3,
AC092634.4, AC092675.1, AC092675.2, AC092687.1, AC092718.5, AC092720.1, AC092747.1, AC092807.3, AC092811.1, AC092813.1, AC092848.1, AC092849.2, AC092916.1, AC092920.1, AC092941.1, AC092941.2, AC092944.1, AC092953.2, AC092994.1, AC093010.2, AC093025.1, AC093074.1, AC093152.1, AC093227.1, AC093248.1,
AC093249.2, AC093277.1, AC093278.2, AC093334.1, AC093424.1, AC093484.2, AC093503.1, AC093503.2, AC093512.1, AC093523.1, AC093620.1, AC093627.3, AC093627.7, AC093677.2, AC093689.1, AC093702.1, AC093725.1, AC093732.1, AC093732.2, AC093752.2, AC093857.1, AC093865.1, AC093904.1, AC093909.2, AC093911.1,
AC095057.2, AC096536.2, AC096559.1, AC096577.1, AC096588.1, AC096649.1, AC096669.1, AC096711.2, AC096721.1, AC096920.1, AC097358.2, AC097372.1, AC097381.3, AC097451.1, AC097532.2, AC097639.1, AC097641.2, AC097724.1, AC098614.1, AC098850.2, AC098934.4, AC099066.1, AC099314.1, AC099329.1, AC099343.2,
AC099508.1, AC099508.2, AC099509.2, AC099524.1, AC099541.1, AC099542.1, AC099676.1, AC099684.3, AC099786.3, AC099811.5, AC100778.1, AC100778.2, AC100778.3, AC100781.1, AC100786.2, AC100788.1, AC100791.1, AC100791.2, AC100791.3, AC100793.2, AC100827.4, AC100830.2, AC100835.1, AC100871.2, AC100872.2,
AC102797.1, AC102945.1, AC103563.2, AC103564.1, AC103591.3, AC103702.1, AC103703.1, AC103724.3, AC103726.1, AC103739.1, AC103740.2, AC103808.3, AC103843.1, AC103925.1, AC103952.1, AC104117.3, AC104123.1, AC104135.1, AC104187.1, AC104389.2, AC104389.5, AC104411.1, AC104461.1, AC104472.1, AC104506.1,
AC104521.1, AC104532.2, AC104534.1, AC104564.2, AC104564.4, AC104564.5, AC104653.2, AC104662.2, AC104695.4, AC104777.1, AC104794.5, AC104836.1, AC104984.1, AC104984.2, AC104984.5, AC104985.2, AC105020.6, AC105105.1, AC105105.3, AC105137.2, AC105219.2, AC105345.1, AC105389.1, AC105415.1, AC105429.1,
AC105935.1, AC105935.2, AC106028.2, AC106028.4, AC106037.2, AC106037.3, AC106729.1, AC106739.1, AC106744.1, AC106782.5, AC106785.2, AC106791.2, AC106795.3, AC106799.1, AC106820.4, AC106858.1, AC106874.1, AC106886.3, AC107021.1, AC107072.1, AC107241.1, AC107294.1, AC107373.2, AC107884.2, AC107909.2,
AC108002.1, AC108134.2, AC108134.3, AC108136.1, AC108142.1, AC108482.1, AC108488.1, AC108673.2, AC108693.2, AC108751.4, AC108868.2, AC109309.1, AC109322.1, AC109597.2, AC110285.4, AC110285.5, AC110285.6, AC110751.1, AC110769.1, AC110769.2, AC111149.2, AC111152.2, AC111170.1, AC111182.1, AC112220.2,
AC112236.2, AC112484.1, AC112907.1, AC112907.3, AC113146.1, AC113189.1, AC113194.1, AC113386.1, AC113615.1, AC114271.1, AC114401.1, AC114488.3, AC114489.1, AC114730.1, AC114776.1, AC114803.1, AC114812.2, AC114956.1, AC114956.3, AC114980.1, AC115618.1, AC115619.1, AC116021.1, AC116025.2, AC116036.2,
AC116351.2, AC116366.1, AC116667.1, AC116913.1, AC117383.1, AC117386.1, AC117386.2, AC117394.2, AC117462.1, AC117490.2, AC118553.1, AC118658.1, AC118754.2, AC118755.1, AC118755.2, AC119427.1, AC119677.1, AC120024.1, AC120498.9, AC121338.2, AC121757.1, AC121761.2, AC122136.1, AC122688.2, AC122710.2,
AC123595.2, AC123768.2, AC123912.1, AC124066.1, AC124067.4, AC124069.1, AC124276.1, AC124283.1, AC124290.2, AC124312.3, AC124784.1, AC124861.1, AC124944.1, AC125494.1, AC125603.1, AC125611.3, AC125613.1, AC126175.2, AC126177.3, AC126696.1, AC126763.1, AC126773.6, AC127002.2, AC127024.2, AC127024.3,
AC127496.3, AC127496.4, AC127496.5, AC127496.6, AC127521.1, AC127522.1, AC127537.1, AC128685.1, AC128687.2, AC128707.1, AC128709.1, AC128709.3, AC129492.2, AC129507.3, AC129807.1, AC130343.2, AC130371.2, AC130651.1, AC131212.1, AC131235.3, AC131254.2, AC131391.1, AC131934.1, AC132217.1, AC132825.3,
AC132872.1, AC132872.2, AC132872.3, AC133106.1, AC133550.2, AC133550.3, AC133552.5, AC133919.1, AC133919.2, AC134043.2, AC134312.4, AC134312.6, AC134349.1, AC134682.1, AC134772.1, AC135012.2, AC135048.2, AC135048.3, AC135050.3, AC135050.5, AC135178.4, AC135279.4, AC135782.2, AC135782.3, AC136443.3,
AC136475.5, AC136475.7, AC136489.1, AC136618.1, AC136628.4, AC137579.1, AC137579.2, AC137590.2, AC137630.3, AC137735.1, AC137770.1, AC137894.1, AC137932.3, AC138028.5, AC138028.6, AC138207.4, AC138230.1, AC138393.3, AC138466.1, AC138512.1, AC138811.1, AC138932.2, AC138932.5, AC138956.2, AC139149.1,
AC139491.3, AC139493.2, AC139530.1, AC139718.2, AC139720.2, AC139792.1, AC140118.1, AC140725.1, AC142472.1, AC144831.1, AC144836.1, AC145124.1, AC145207.2, AC145207.7, AC145285.2, AC145285.3, AC145285.6, AC147067.1, AC148477.4, AC209154.1, AC211433.2, AC211476.2, AC231533.1, AC233280.1, AC233701.1,
AC233992.1, AC233992.3, AC234917.1, AC239799.1, AC239800.2, AC242426.2, AC242426.3, AC242988.1, AC243547.2, AC243571.2, AC243585.2, AC243654.1, AC243773.2, AC243829.1, AC243829.2, AC243960.3, AC243965.2, AC243967.3, AC243972.1, AC244250.1, AC244453.1, AC244453.2, AC244453.3, AC244517.11, AC245014.1,
AC245014.3, AC245041.2, AC245052.1, AC245060.5, AC245140.2, AC245427.1, AC245748.3, AC245884.8, AC245884.9, AC246680.1, AC246785.3, AC254629.1, AC254633.1, ACAA1, ACAA2, ACACA, ACACB, ACAD10, ACAD11, ACAD8, ACAD9, ACADL, ACADM, ACADS, ACADSB,
ACADVL, ACAN, ACAP1, ACAP2, ACAP3, ACAT1, ACAT2, ACBD3, ACBD4, ACBD5, ACBD7, ACCS, ACD, ACE, ACE2, ACE2-DT, ACE3P, ACER2, ACER3, ACHE, ACIN1, ACKR2, ACKR3, ACKR4, ACKR5,
ACLY, ACMSD, ACO1, ACO2, ACOT1, ACOT11, ACOT12, ACOT13, ACOT2, ACOT6, ACOT7, ACOT8, ACOT9, ACOX1, ACOX2, ACOX3, ACOXL, ACOXL-AS1, ACP1, ACP2, ACP3, ACP6, ACP7, ACRBP, ACSBG2,
ACSF2, ACSF3, ACSL1, ACSL3, ACSL4, ACSL5, ACSL6, ACSL6-AS1, ACSM1, ACSM2A, ACSM2B, ACSM3, ACSM5, ACSS1, ACSS2, ACSS3, ACTA2, ACTA2-AS1, ACTB, ACTBL2, ACTG1, ACTG1P25, ACTL10, ACTL6A, ACTL6B,
ACTL7A, ACTL8, ACTL9, ACTMAP, ACTN1, ACTN1-DT, ACTN2, ACTN3, ACTN4, ACTR10, ACTR1A, ACTR1B, ACTR2, ACTR3, ACTR3B, ACTR3C, ACTR5, ACTR6, ACTR8, ACVR1, ACVR1B, ACVR1C, ACVR2A, ACVR2B, ACVR2B-AS1,
ACVRL1, ACY1, ACY3, ACYP1, ACYP2, AD000671.3, ADA, ADAD2, ADAM10, ADAM11, ADAM12, ADAM15, ADAM17, ADAM2, ADAM20, ADAM20P1, ADAM22, ADAM23, ADAM28, ADAM29, ADAM32, ADAM33, ADAM5, ADAM6, ADAM9,
ADAMTS1, ADAMTS10, ADAMTS13, ADAMTS14, ADAMTS15, ADAMTS16, ADAMTS16-DT, ADAMTS17, ADAMTS18, ADAMTS19, ADAMTS3, ADAMTS5, ADAMTS6, ADAMTS7, ADAMTS7P1, ADAMTS7P4, ADAMTS9, ADAMTS9-AS1, ADAMTSL1, ADAMTSL2, ADAMTSL3, ADAMTSL4, ADAMTSL5, ADAP1, ADAP2,
ADAR, ADARB1, ADARB2, ADAT1, ADAT2, ADAT3, ADCK1, ADCK2, ADCK5, ADCY1, ADCY10, ADCY10P1, ADCY3, ADCY4, ADCY5, ADCY6, ADCY6-DT, ADCY7, ADCY8, ADCY9, ADCYAP1R1, ADD1, ADD2, ADD3, ADD3-AS1,
ADGB, ADGB-DT, ADGRA2, ADGRA3, ADGRA3P1, ADGRB2, ADGRB3, ADGRD1, ADGRD2, ADGRE2, ADGRE3, ADGRE5, ADGRF1, ADGRF3, ADGRF4, ADGRF5, ADGRG1, ADGRG2, ADGRG3, ADGRG6, ADGRG7, ADGRL1, ADGRL1-AS1, ADGRL2, ADGRL3,
ADGRV1, ADH1A, ADH1B, ADH4, ADH5, ADH6, ADH7, ADHFE1, ADI1, ADIG, ADIPOQ, ADIPOR1, ADIPOR2, ADIRF, ADISSP, ADK, ADM, ADM2, ADNP, ADNP-AS1, ADNP2, ADO, ADORA1, ADORA2A, ADORA2A-AS1,
ADORA2B, ADPGK, ADPGK-AS1, ADPRH, ADPRHL1, ADPRM, ADPRS, ADRA1A, ADRA1B, ADRA1D, ADRA2A, ADRA2B, ADRA2C, ADRB1, ADRB3, ADRM1, ADSL, ADSS1, ADSS2, ADTRP, AEBP1, AEBP2, AEN, AF064860.2, AF067845.5,
AF099810.1, AF111167.1, AF111169.2, AF121898.1, AF124730.1, AF129075.2, AF129408.1, AF131215.2, AF131216.4, AF213884.3, AF230666.1, AFAP1, AFAP1L1, AFAP1L2, AFDN, AFF1, AFF2, AFF3, AFF4, AFF4-DT, AFG1L, AFG2A, AFG2B, AFG3L1P, AFG3L2,
AFMID, AFP, AFTPH, AGA, AGA-DT, AGAP1, AGAP1-IT1, AGAP2, AGAP2-AS1, AGAP3, AGBL1, AGBL1-AS1, AGBL2, AGBL3, AGBL4, AGBL4-AS1, AGBL5, AGBL5-AS1, AGER, AGFG1, AGFG2, AGGF1, AGK, AGK-DT, AGL,
AGMAT, AGMO, AGO1, AGO2, AGO3, AGO4, AGPAT1, AGPAT2, AGPAT3, AGPAT4, AGPAT5, AGPS, AGPS-DT, AGR2, AGR3, AGRN, AGT, AGTPBP1, AGTR1, AGTRAP, AGXT, AHCTF1, AHCY, AHCYL1, AHCYL2,
AHCYP4, AHDC1, AHI1, AHI1-DT, AHNAK, AHNAK2, AHR, AHRR, AHSA1, AHSA2P, AHSP, AIDA, AIDAP2, AIF1, AIF1L, AIFM1, AIFM2, AIFM3, AIG1, AIM2, AIMP1, AIMP2, AIP, AIPL1, AIRIM,
AJ003147.1, AJ003147.2, AJ009632.2, AJAP1, AJM1, AJUBA, AK1, AK2, AK3, AK4, AK5, AK6, AK7, AK8, AK9, AKAIN1, AKAP1, AKAP1-DT, AKAP10, AKAP11, AKAP12, AKAP13, AKAP17A, AKAP19, AKAP2,
AKAP3, AKAP5, AKAP6, AKAP7, AKAP8, AKAP8L, AKAP9, AKIP1, AKIRIN1, AKIRIN2, AKNA, AKNAD1, AKR1A1, AKR1B1, AKR1B10, AKR1B15, AKR1C1, AKR1C2, AKR1C3, AKR1C4, AKR1D1, AKR1E2, AKR7A2, AKT1, AKT1S1,
AKT2, AKT3, AKTIP, AL008635.1, AL008718.2, AL008723.1, AL008729.2, AL008733.1, AL009181.1, AL020996.1, AL020997.2, AL021026.1, AL021578.1, AL021878.2, AL022157.1, AL022313.2, AL022313.4, AL022318.1, AL022328.1, AL022396.1, AL022724.2, AL023584.2, AL023693.1, AL023803.3, AL023806.1,
AL023881.1, AL031008.1, AL031123.2, AL031274.1, AL031275.1, AL031280.1, AL031429.2, AL031432.3, AL031587.2, AL031665.2, AL031668.1, AL031670.1, AL031674.1, AL031705.1, AL031709.1, AL031773.1, AL031848.1, AL031848.2, AL033381.2, AL033384.1, AL033504.1, AL033528.2, AL033539.1, AL034349.1, AL034428.1,
AL034546.1, AL034548.1, AL035404.2, AL035409.1, AL035420.3, AL035425.2, AL035427.1, AL035701.1, AL049541.2, AL049594.1, AL049597.2, AL049612.1, AL049646.1, AL049775.3, AL049780.2, AL049794.2, AL049796.1, AL049829.2, AL049840.4, AL049870.3, AL049874.3, AL050320.1, AL050403.2, AL078587.1, AL078599.2,
AL078612.1, AL078645.1, AL080248.1, AL080251.1, AL080276.2, AL096828.2, AL096828.3, AL096869.3, AL109614.1, AL109811.4, AL109837.2, AL109914.1, AL109933.1, AL109945.1, AL109976.1, AL110115.2, AL110292.1, AL117190.2, AL117328.2, AL117332.1, AL117335.1, AL117378.2, AL117379.1, AL118522.1, AL118558.3,
AL121578.3, AL121672.1, AL121672.3, AL121759.1, AL121759.2, AL121761.1, AL121768.1, AL121782.1, AL121790.2, AL121829.2, AL121845.4, AL121892.1, AL121906.1, AL121944.1, AL121985.1, AL121988.1, AL121992.2, AL121999.1, AL122008.1, AL122010.1, AL132642.1, AL132711.1, AL132712.1, AL132801.1, AL132857.1,
AL133260.2, AL133297.1, AL133299.1, AL133304.1, AL133304.3, AL133342.1, AL133343.1, AL133346.1, AL133353.1, AL133371.1, AL133396.2, AL133410.1, AL133410.2, AL133467.2, AL133481.1, AL133499.1, AL133551.1, AL135786.2, AL135818.2, AL135878.1, AL135902.2, AL135905.1, AL135934.1, AL135999.3, AL136099.1,
AL136115.1, AL136131.2, AL136131.3, AL136141.1, AL136172.1, AL136181.1, AL136295.2, AL136301.1, AL136307.1, AL136309.4, AL136360.2, AL136376.1, AL136439.1, AL136501.1, AL136982.7, AL137001.1, AL137009.1, AL137027.1, AL137060.3, AL137078.1, AL137078.2, AL137127.1, AL137779.1, AL137784.2, AL137802.1,
AL137802.2, AL137856.1, AL138690.1, AL138760.1, AL138762.1, AL138767.1, AL138767.2, AL138831.1, AL138831.2, AL138885.2, AL138895.1, AL138899.1, AL138966.2, AL138995.1, AL139035.1, AL139099.1, AL139099.4, AL139118.1, AL139123.1, AL139124.1, AL139130.1, AL139161.1, AL139230.1, AL139246.4, AL139246.5,
AL139286.2, AL139287.1, AL139288.1, AL139383.1, AL139384.2, AL139407.1, AL139412.1, AL139424.1, AL139807.1, AL157371.1, AL157387.1, AL157392.3, AL157392.4, AL157400.3, AL157400.5, AL157414.1, AL157709.1, AL157813.1, AL157888.1, AL157904.1, AL157937.1, AL157938.2, AL158071.5, AL158151.2, AL158151.3,
AL158152.2, AL158207.2, AL158211.3, AL158817.1, AL158832.1, AL158834.2, AL158835.2, AL158847.1, AL160004.1, AL160035.1, AL160153.1, AL160271.2, AL160286.3, AL160290.1, AL160291.1, AL160313.1, AL160408.2, AL160408.3, AL160411.1, AL161421.1, AL161638.2, AL161640.1, AL161645.1, AL161668.1, AL161668.4,
AL161669.1, AL161716.1, AL161729.1, AL161729.2, AL161729.4, AL161756.1, AL161757.2, AL161772.1, AL161782.1, AL161785.3, AL161891.1, AL161937.1, AL161938.1, AL162151.1, AL162171.1, AL162231.2, AL162258.2, AL162274.1, AL162311.1, AL162311.3, AL162385.2, AL162386.2, AL162400.2, AL162412.1, AL162497.1,
AL162591.2, AL162595.2, AL162632.3, AL162713.1, AL162726.1, AL163953.1, AL352984.1, AL353604.1, AL353622.2, AL353651.1, AL353708.1, AL353708.3, AL353732.1, AL353747.2, AL353771.1, AL353801.3, AL353803.4, AL354707.1, AL354726.1, AL354754.1, AL354811.1, AL354824.1, AL354836.1, AL354861.3, AL354892.1,
AL354892.2, AL354919.1, AL354919.2, AL355001.1, AL355001.2, AL355075.1, AL355075.4, AL355076.2, AL355112.1, AL355297.2, AL355303.1, AL355310.3, AL355472.2, AL355472.3, AL355482.1, AL355490.2, AL355581.1, AL355803.1, AL355816.1, AL355870.1, AL355922.4, AL355974.1, AL356019.1, AL356108.1, AL356133.2,
AL356309.1, AL356310.1, AL356364.1, AL356441.1, AL356488.2, AL356652.1, AL356740.3, AL356859.1, AL357033.1, AL357033.3, AL357054.4, AL357078.1, AL357127.1, AL357140.2, AL357314.1, AL357518.1, AL357558.1, AL357673.2, AL358072.1, AL358115.1, AL358472.3, AL358472.4, AL358473.1, AL358613.2, AL358779.1,
AL358790.1, AL358933.1, AL358972.1, AL359182.1, AL359258.2, AL359317.1, AL359397.1, AL359397.2, AL359551.1, AL359636.1, AL359697.1, AL359706.1, AL359710.1, AL359711.2, AL359878.1, AL359915.1, AL360012.1, AL360181.1, AL360181.4, AL360182.2, AL360268.1, AL360268.2, AL360270.3, AL365181.4, AL365203.2
